Organism: Homo sapiens
Source: miEAA, miRTarBase mature

microRNAs (34):
- hsa-miR-676-5p
- hsa-miR-3671
- hsa-miR-4768-5p
- hsa-miR-5191
- hsa-miR-1305
- hsa-miR-5590-5p
- hsa-miR-6833-3p
- hsa-miR-4659a-5p
- hsa-miR-4776-3p
- hsa-miR-548c-3p
- hsa-miR-6826-5p
- hsa-miR-6515-3p
- hsa-miR-1236-3p
- hsa-miR-1250-3p
- hsa-miR-513c-3p
- hsa-miR-6809-3p
- hsa-miR-374b-3p
- hsa-miR-7850-5p
- hsa-miR-579-3p
- hsa-miR-513a-3p
- hsa-miR-664b-3p
- hsa-miR-194-3p
- hsa-miR-4659b-5p
- hsa-miR-1178-5p
- hsa-miR-3606-3p
- hsa-miR-7110-3p
- hsa-miR-6817-3p
- hsa-miR-1182
- hsa-miR-607
- hsa-miR-4282
- hsa-miR-4762-5p
- hsa-miR-3185
- hsa-miR-6873-3p
- hsa-miR-505-3p

microRNA set: PRDM10
